Disease: Anemia of chronic disease
Species: Homo sapiens
Database: DisGeNET, all sources
UMLS: C0002873
Class: Disease or Syndrome

Score 0.1 to 0.3 (1):
- HAMP (hepcidin antimicrobial peptide)

Score below 0.1, mostly text-mined (99):
TNF EPO IL6 CRK MAPK14 IL1B MAPK1 AIMP2 GRAP2 AHSA1 RNF19A POLDIP2 IFNG CXCL10 SOX9 TRPV1 IL33 FOXF1 FLG IDUA IL1A IL4 IL10 CCL17 STAT3
TFRC TLR4 TNFRSF1A TRPA1 CCL27 GADD45G CRIPTOP6 ACD HJV AKT1 BMPR2 CD1A CD1D CETP CNR2 CRP ACE DHODH FN1 FOS FOSB CCR10 CXCR3 GRP HP
HPD HRH1 IFNA1 IFNA13 IL1RN IL9 IL16 IL17A IL18 JAK2 JUN JUNB JUND KRT17 LEP CCL2 CCL8 CCL19 CXCL11 SDC1 TNFRSF1B TP53 VWF STC2 CCN6
SOCS3 AIMP1 GDF15 IL24 AGO2 VSX1 IL22 IL23A IL17D QRSL1 IL26 MYDGF SUCNR1 CLMP PDCD1LG2 NLRP3 MRGPRX2 IL27 MCIDAS FLG2 MIR155 MIR21 CCR2 RN7SL263P
